# vesicle docking (GO:0048278)

Organism: Caenorhabditis elegans
Source: WormEnrichr library Coexpression Predicted GO Biological Process 2018
Set type: genes predicted for the term from their co-expression with genes already linked to it

Genes (171):
unc-13, gpcp-1, tbc-16, vps-41, F54C9.7, unc-77, egl-21, dnc-1, qui-1, mgl-2, gar-1, K11H12.9, spc-1, ceh-44, gcy-7, daf-3, olrn-1, unc-32, lgc-50, unc-104, ccb-1, gar-2, madd-4, twk-29, tbc-18,
riok-3, apa-2, ceh-17, cab-1, aex-3, ogt-1, cls-3, camt-1, sad-1, rab-3, unc-7, gpa-7, unc-80, pmk-3, sax-3, rbf-1, gbb-1, tag-124, snx-27, tbc-11, unc-10, lgc-10, ptp-3, jnk-1, cpna-5,
flp-1, dop-1, unc-119, abts-1, lsy-12, ptl-1, tbc-8, unc-14, ubc-17, toca-1, mod-1, mec-4, cha-1, gop-1, tut-2, ckr-2, mgl-3, fmi-1, tyra-3, lgc-30, mtm-1, lgc-46, ubc-21, egl-36, dop-5,
syd-1, cho-1, ncx-4, cpna-4, rbg-1, klc-2, eat-4, stn-1, marc-5, mapk-15, nca-2, syg-1, lgl-1, gcy-19, dyn-1, hst-3.2, twk-30, gap-1, cnt-2, fem-1, gcy-22, rimb-1, sta-1, ipla-2, lad-2,
rpm-1, pde-3, lrk-1, B0198.3, gbb-2, gcy-15, trp-2, cam-1, dop-2, K09E9.4, unc-25, ate-1, acr-5, ceh-24, daf-37, ser-1, cgef-1, egl-3, grk-2, sir-2.4, npr-17, npr-16, unc-31, unc-73, cwp-5,
F10E7.9, npr-3, sulp-1, ears-2, amt-3, bug-1, twk-7, trm-1, lgc-56, magi-1, unc-41, ida-1, vps-34, trk-1, epg-7, che-12, daf-5, hid-1, dop-6, pmk-2, tom-1, zag-1, unc-108, wts-1, glc-3,
unc-2, ser-3, vps-51, slo-1, glr-3, cfi-1, unc-79, egl-2, F19G12.2, twk-39, egl-10, M03C11.1, lgc-58, unc-18, nhr-6, unc-103, spg-20, dgk-1, cdka-1, unc-26, pde-1
